Freeman-Sheldon syndrome
Homo sapiens, Orphanet rare diseases and associated genes

A rare congenital, distal arthogryposis syndrome characterized by microstomia, whistling-face appearance, Chin with V- or H- shaped creased, and prominent nasolabial folds; most patients present club foot and congenital joint contractures of the hands and feet. It is the most severe form of distal arthrogryposis.

Identifier: ORPHA:2053
Parent terms: is a Multiple congenital anomalies/dysmorphic syndrome without intellectual disability; is a Distal arthrogryposis; is a Neurological muscular channelopathy due to a genetic sodium channel defect; is a Genetic multiple congenital anomalies/dysmorphic syndrome without intellectual disability

Associated genes (2):
- MYH3 (myosin heavy chain 3): disease-causing germline mutation(s), PMID:16642020
- NALCN (sodium leak channel, non-selective): disease-causing germline mutation(s), PMID:25683120
